Organism: Bos taurus
Source: Gene Ontology annotations
Aspect: biological process
Evidence codes: IBA biological aspect of ancestor; IEA electronic annotation; ISS sequence or structural similarity

Genes annotated directly (4):
- CHRD (chordin): involved in, IBA; IEA
- NOG (noggin): involved in, IEA; IBA
- TMEM53 (transmembrane protein 53): involved in, ISS
- VWC2 (von Willebrand factor C domain containing 2): involved in, IBA; IEA

Genes annotated directly: involved in, IEA (16):
- FSTL3 (follistatin like 3)
- CER1 (cerberus 1, DAN family BMP antagonist)
- NOTCH1 (notch receptor 1)
- TRIM33 (tripartite motif containing 33)
- HTRA3 (HtrA serine peptidase 3)
- SORL1 (sortilin related receptor 1)
- SMAD7 (SMAD family member 7)
- SOSTDC1 (sclerostin domain containing 1)
- GREM1 (gremlin 1, DAN family BMP antagonist)
- NBL1 (NBL1, DAN family BMP antagonist)
- WNT1 (Wnt family member 1)
- LRP2 (LDL receptor related protein 2)
- HIPK2 (homeodomain interacting protein kinase 2)
- SKOR1 (SKI family transcriptional corepressor 1)
- ERFE (erythroferrone)
- LEMD3 (LEM domain containing 3)

Genes annotated directly: involved in, IBA (6):
- SOST (sclerostin)
- SKOR2 (SKI family transcriptional corepressor 2)
- SKIL (SKI like proto-oncogene)
- SMURF1 (SMAD specific E3 ubiquitin protein ligase 1)
- CHRDL1 (chordin like 1)
- SPART (spartin)

GO term: negative regulation of BMP signaling pathway
Any process that stops, prevents, or reduces the frequency, rate or extent of the BMP signaling pathway.
Identifier: GO:0030514
Synonyms: down regulation of BMP signaling pathway; down-regulation of BMP signaling pathway; downregulation of BMP signaling pathway; negative regulation of BMP signalling pathway; negative regulation of bone morphogenetic protein signaling pathway; negative regulation of bone morphogenetic protein signalling pathway
Parent terms: is a regulation of BMP signaling pathway; is a negative regulation of transmembrane receptor protein serine/threonine kinase signaling pathway; is a negative regulation of cellular response to growth factor stimulus
Regulates: negatively regulates BMP signaling pathway
